GO term: cytolytic granule
Species: Xenopus tropicalis
Database: Gene Ontology annotations
Description: A specialized secretory lysosome that is present in cells with cytolytic capability such as cytotoxic T lymphocytes and natural killer cells. Cytolytic granules mediate the storage and regulated excretion of lytic molecules for killing of target cells.
Identifier: GO:0044194
Parent terms: is a lysosome
Child terms with annotated genes: cytolytic granule membrane (1)
Aspect: cellular component
Evidence codes: IBA biological aspect of ancestor; IEA electronic annotation

Genes annotated directly (2):
- rnf19b (ring finger protein 19B): is active in, IBA
- tial1 (TIA1 cytotoxic granule-associated RNA binding protein-like 1): located in, IEA

Further genes annotated to more specific terms (1):
lamp1
